Organism: Homo sapiens
Source: ChEA3 tissue library, circulatory
Content: genes co-expressed with the factor in samples of this tissue

Co-expressed genes (300):
SULT1C2, ZMYM5, IFRD1, SOD2, RRN3P1, SCML1, KLHL15, ZBTB21, FNIP2, HTRA4, LILRB4, C11orf96, SSTR2, ZNF800, IGSF6, DRC9, CNOT4, RNF13, CYLD, TYW5, RORA, UBXN2A, ZNF567, TNFRSF9, GEM,
FSD1L, NCF2, CCDC66, PIGA, ZNF383, WTAP, TSC22D2, CCDC91, RAB21, NSUN4, NPL, GNRHR2, CEP95, ASAH1, ITGAX, CDKL5, SIGLEC15, RCSD1, PNRC1, C1orf162, MS4A4A, REL, CREBRF, SFMBT2, ATXN7,
IL6R, LCP2, CD53, GPR82, ZBTB10, KMO, SRGAP3, N4BP2L1, SDS, PRDM1, RSBN1, CNKSR3, MAP3K8, AFTPH, PKD2L2, CTSS, SLC1A3, EPC1, C1QA, SMC5, DYNC2I1, PNPLA8, TNFAIP8, SAG, C21orf91,
ANKRD12, ZNF781, RASGRP1, LAMTOR3, CCDC30, TEX9, CCNL1, C1QB, ZNF791, FGFR1OP2, CCDC82, ZNF141, OR7D2, RRAD, C9orf72, ZNF844, NSRP1, SPAG9, FCGR2B, SCIMP, CTD-2062F14.2, CCDC102B, ERO1B, AKR7L, PLA2G7,
ZNG1A, CCDC186, ZNF506, DNTTIP2, GPBP1, CENPC, ZNF44, CLLU1, TVP23C, SNX10, ST18, CLEC4E, CLK1, KLF9, NSUN6, ADAP2, SLFN12L, STK3, RYBP, IL2RA, LY9, PLBD1, RASEF, TUT4, HLA-L,
AC093642.5, RLF, ZNF644, UBE2Q2P2, BBIP1, CD80, AC010095.6, LGALSL, SAMD3, LAT, PPTC7, ALG13, CDC73, ZNF556, OSM, DENND4A, TMIGD3, ADGRE2, ANKRD10, C2orf92, TMEM116, EVI2B, SLC25A53, SETDB2, C5AR2,
SPN, MYO1F, ACAP1, AHI1, MTO1, ZNF267, FAM76B, LILRB5, ELF2, GTF2IP7, ZNF675, RP11-551L14.4, ZNF708, BRAF, THEMIS, SPINK9, TBXAS1, ZNF529, RGMA, ZNF548, DENND1B, ZNF570, ZNF136, ZNF611, LRRC69,
OTUD1, FAM221A, RB1CC1, KIN, ADGRB3, MITF, HAVCR2, METTL6, AC016549.1, ARID4B, NPIPB4, CREG1, SCLT1, TRMT10B, WHAMMP3, KLRD1, HLA-DPB2, BCL6, SPP1, AC024060.1, C2orf81, MCF2L2, C8orf34, SACK1F, AQP9,
C3orf62, SLC14A2, VNN1, LAX1, LRRFIP1, MYSM1, FCER1G, RP11-705C15.2, RBAK, MNDA, CHD1, GLRX, PDE12, RIT1, ZNF568, MUC20, HDIP1, HECA, TMEM176B, KIR3DX1, SLAMF7, CA2, ZNF654, GPR155, CD300LF,
FCGR2A, PCF11, ZNG1B, RSRC2, CLIC2, ZNF154, HLA-DMB, C5AR1, PDE6A, LAMTOR5P1, FEM1B, CD86, IL2RG, CPVL, CLEC7A, CYB5R4, INTS6, IRF8, MAPKAPK5, RNASE6, FEM1C, SAMD8, GABPB2, RRAGD, SLC38A6,
GPATCH2L, DHX36, ZNF774, SLC36A4, AC009060.1, TBC1D15, CYP7B1, AC027612.3, HLA-DOA, ZNRF2, ZNF788P, CATSPER2, UBE2D3, PYHIN1, ZNF566, POLG2, CPEB4, ZNF551, ZNF431, ABHD3, PCDHA4, TNFSF14, CSGALNACT2, ASH1L, TIPARP,
FBXO48, PRRG4, GGTA1P, KRABD5, LRRTM2, C4orf36, SFRP2, CD84, LLPH, ZFYVE16, OLA1P3, AC004813.1, TTC39B, POLK, CCDC152, SRSF12, CLK4, ZNF814, NIBAN3, APBB1IP, FCAR, CASP8, ARIH1, CTD-2262B20.1, USP12

Transcription factor: ZBTB43 (zinc finger and BTB domain containing 43)
